# hsa-miR-183-5p (part 1 of 3)

Organism: Homo sapiens
Source: DIANA-TarBase v9

Targets supported by CLASH (3):
COMMD8, SH3D19, TTF2

Targets supported by CLASH, HITS-CLIP (2):
- NAA30 (N-alpha-acetyltransferase 30, NatC catalytic subunit)
- SLC29A2 (solute carrier family 29 member 2)

Targets supported by CLASH, HITS-CLIP, PAR-CLIP (10):
- CCNB1 (cyclin B1)
- INSIG1 (insulin induced gene 1)
- MCM4 (minichromosome maintenance complex component 4)
- MYO10 (myosin X)
- RAB5B (RAB5B, member RAS oncogene family)
- RACK1 (receptor for activated C kinase 1)
- SLC5A3 (solute carrier family 5 member 3)
- UQCRC1 (ubiquinol-cytochrome c reductase core protein 1)
- USP19 (ubiquitin specific peptidase 19)
- ZBTB34 (zinc finger and BTB domain containing 34)

Targets supported by CLASH, HITS-CLIP, PAR-CLIP, qCLASH (1):
TMEM245

Targets supported by CLASH, PAR-CLIP (7):
CAPNS1, FOXK2, GATA6, ITGA5, STK40, UBXN7, ZFHX4

Targets supported by Chimeric fragments (4):
- ABCB10 (ATP binding cassette subfamily B member 10)
- GXYLT1 (glucoside xylosyltransferase 1)
- MRPL42 (mitochondrial ribosomal protein L42)
- TM2D1 (TM2 domain containing 1)

Targets supported by Chimeric fragments, HITS-CLIP (1):
TMX1

Targets supported by Chimeric fragments, HITS-CLIP, PAR-CLIP (6):
- AP3M1 (adaptor related protein complex 3 subunit mu 1)
- CSDE1 (cold shock domain containing E1)
- IDI1 (isopentenyl-diphosphate delta isomerase 1)
- NFE2L1 (NFE2 like bZIP transcription factor 1)
- POLR3A (RNA polymerase III subunit A)
- ZNF267 (zinc finger protein 267)

Targets supported by Chimeric fragments, HITS-CLIP, PAR-CLIP, qCLASH (1):
TNPO1

Targets supported by Chimeric fragments, PAR-CLIP (6):
CELF2 CRK GSE1 MOB4 PMAIP1 TMEM209

Targets supported by HITS-CLIP (1159):
A2M, AARS2, ABAT, ABCB1, ABCB7, ABCC9, ABCF2-H2BK1, ABCG1, ABI2, ABLIM3, ABR, ABRAXAS2, AC025283.2, ACADVL, ACBD5, ACKR1, ACO1, ACSL1, ACTL6B, ACTN2, ACTR3, ACVR2A, ACY1, ADAM12, ADAM22,
ADAMTS4, ADARB1, ADD1, ADGRL3, ADGRV1, ADH4, ADPRS, ADSS2, AFAP1, AFDN, AFTPH, AGPAT1, AGPS, AHCYL1, AHI1, AHSG, AIF1L, AK4, AKIP1, ALB, ALCAM, ALDOA, ALG9, AMIGO2, ANAPC13,
ANK3, ANKHD1, ANLN, ANXA1, APBB2, APBB3, APC2, APCDD1, APPBP2, ARAP2, ARG2, ARHGAP10, ARHGAP18, ARHGAP20, ARHGAP26, ARHGAP31, ARHGAP42, ARHGEF18, ARHGEF35, ARID4A, ARL15, ARL2-SNX15, ARLN, ARMC6, ARPP21,
ASB1, ASCC3, ASIC1, ASL, ASNS, ASPHD1, ASXL3, ATAD3B, ATE1, ATG12, ATG4B, ATM, ATP11C, ATP1A2, ATP2B3, ATP6AP2, ATP8A1, ATP8A2, ATP9B, ATRNL1, ATXN7L1, AUTS2, BACE1, BAG3, BAMBI,
BANP, BARX2, BAZ1A, BBLN, BBS7, BLOC1S5-TXNDC5, BLVRB, BMPR1B, BOC, BOK, BORCS7, BORCS7-ASMT, BRAP, BRD3, BRD7, BRIP1, BRME1, BRSK2, BSN, BTG3, C15orf61, C2CD5, C3, C3orf70, C5orf22,
C8orf44-SGK3, C9orf72, CA12, CAB39, CABP7, CACNA1A, CACNA1D, CACNA2D1, CACNG3, CADM2, CADPS, CAMK2A, CAMK2G, CAMK2N1, CANT1, CARNMT1, CARNS1, CAVIN4, CBX1, CC2D1A, CCBE1, CCDC142, CCDC18, CCDC9, CCNC,
CD320, CDC16, CDC37L1, CDC5L, CDH2, CDH7, CDK19, CDK2AP1, CDON, CDYL2, CEBPD, CELF3, CEP192, CEP78, CEP85L, CEP95, CFH, CHAF1A, CHCHD1, CHD6, CHGA, CHM, CHMP5, CIP2A, CLASP2,
CLCN4, CLIP1, CLIP3, CLVS2, CMTM6, CNDP2, CNKSR2, CNN3, CNOT7, CNTN2, CNTN4, CNTNAP2, CNTNAP4, COG4, COL12A1, COL25A1, COPG1, COQ6, CORO1A, COX15, COX7A2, CPEB1, CPEB3, CPLANE1, CPQ,
CPS1, CRBN, CREB5, CREG2, CROT, CRY2, CRYL1, CSDC2, CSMD1, CSNK1E, CSRNP1, CSTF2, CTNNA2, CTNNBL1, CTNND2, CTTN, CUL2, CUL4A, CUL4B, CXCL12, CYB5R1, CYBRD1, CYCS, DAAM1, DAGLB,
DAPK1, DBNL, DCLK2, DCP1A, DCX, DDIT4, DDR2, DDX5, DDX50, DDX54, DENND2B, DENND4C, DENND5B, DERA, DERPC, DGKB, DGKG, DGKH, DGLUCY, DHRS11, DHRS3, DHX29, DHX32, DLG1, DLGAP2,
DLGAP3, DNAAF9, DNAJB2, DNAJC10, DNAJC12, DNAJC3, DNAJC6, DNER, DOCK11, DOCK3, DOCK4, DOP1A, DOP1B, DPYD, DRD1, DTD1, DTNA, DTWD1, DTX1, DZIP1, ECHS1, ECI2, EDEM2, EFEMP1, EGFR,
EGR3, EID3, EIF3G, EIF5B, ELAC2, ELP1, ELP2, ENPP4, ENSG00000125695, ENSG00000249319, ENSG00000250264, ENSG00000255508, ENSG00000256206, ENSG00000256500, ENSG00000256646, ENSG00000257411, ENSG00000257921, ENSG00000258529, ENSG00000258653, ENSG00000258674, ENSG00000259529, ENSG00000260007, ENSG00000262526, ENSG00000262660, ENSG00000266086,
ENSG00000267318, ENSG00000267699, ENSG00000269590, ENSG00000274944, ENSG00000275163, ENSG00000282034, ENSG00000282278, ENSG00000283189, ENSG00000283321, ENSG00000284057, ENSG00000284776, ENSG00000285238, ENSG00000285245, ENSG00000285283, ENSG00000285304, ENSG00000285382, ENSG00000285816, ENSG00000285827, ENSG00000285837, ENSG00000285854, ENSG00000286001, ENSG00000287694, ENSG00000288000, ENSG00000288683, ENSG00000288841,
ENSG00000289027, ENSG00000289697, ENSG00000290315, EPHA4, EPHA5, EPHA6, EPHX2, EPS8, ERBIN, ERMP1, ERN1, ESYT1, ETV1, EVA1C, EXO5, EXOC6B, EXOSC1, FAHD2B, FAM120B, FAM135B, FAM169A, FAM199X, FAM76B, FAM81A, FANCI,
FANCM, FAT3, FAT4, FAXC, FBF1, FBLN1, FBXL16, FBXO11, FBXO30, FBXO38, FCHSD2, FGF12, FGF14, FHL1, FLRT2, FLVCR1, FMNL2, FMNL3, FOCAD, FOS, FOXQ1, FREM2, FRZB, FTO, FUCA2,
FZD6, GAB2, GABRA1, GABRA3, GABRB3, GAK, GALNT1, GALNT17, GALNT3, GARNL3, GATAD1, GBP2, GCLM, GEMIN5, GIMAP2, GIN1, GK, GLB1L, GLCCI1, GLUD1, GLUD2, GMFB, GNB4, GNG4, GNS,
GOLM2, GP2, GPAA1, GPC6, GPD1L, GPM6A, GPR137B, GPR137C, GPR83, GPSM1, GRIA3, GRID2, GRIN2A, GRIN2B, GRM1, GSPT1, GSS, GSTZ1, GTPBP10, GUCY1A1, GUCY1A2, GUCY1B1, GULP1, HACD1, HCN4,
HEATR5A, HEATR6, HECTD2, HERC3, HES1, HEY2, HIC2, HIKESHI, HIVEP2, HMCN1, HMGCLL1, HNF1B, HNRNPH3, HNRNPUL2-BSCL2, HOMEZ, HOOK3, HS3ST4, HSPA1A, HTR2A, HTR5A, HTR7, HYAL2, HYLS1, IDS, IFI27,
IFT56, IGDCC4, IGFBP7, IGSF3, IKBKB, IL1RAP, IL1RAPL2, ILK, IMMP1L, INPP5A, INSC, INTS2, IPO8, IQCH, IRF2, IRF9, IRX3, ITFG1, ITGB1BP1, ITPKA, ITPKB, ITPRIPL2, JADE2, JAKMIP3, JAM3,
JAZF1, JOSD1, JUN, KAT14, KAT2B, KATNA1, KCNA3, KCNA6, KCNC1, KCNC3, KCND2, KCNH1, KCNH8, KCNK10, KCNQ3, KCNQ5, KCNS2, KCTD12, KCTD13, KDM2B, KDM6A, KDM7A, KIAA0232, KIAA1191, KIAA1549L,
KIF5A, KIN, KLC2, KLF12, KLHDC2, KLHL22, KLHL23, KLHL5, KRT222, KRT7, KRT80, L1CAM, L2HGDH, L3MBTL1, LAMTOR4, LANCL3, LARS1, LENG9, LFNG, LHX1, LIG1, LIMCH1, LIN54, LMAN2L, LMBRD1,
LMO7, LONRF2, LPAR2, LPCAT2, LPXN, LRIG2, LRP1B, LRP5, LRP6, LRPAP1, LRRC28, LRRC32, LRRC7, LRRK2, LRRTM2, LRRTM3, LRRTM4, LSM8, LTBP1, LYG1, LYPLA1, LYPLA2, LYRM7, MAGI1, MAGI3,
MAMDC2, MAN1A2, MAN1C1, MANSC4, MAOB, MAP1A, MAPK10, MAPK8IP3, MARCHF5, MARCHF8, MAST1, MAT1A, MATN2, MBLAC2, MBTD1, MCC, MCCC1, MCHR2, MCTP1, MCU, MDC1, MED16, MED17, MED20, MED29,
MEF2A, MEF2C, MEX3A, MFSD6, MIA3, MICOS10-NBL1, MICU2, MID2, MIOS, MIPEP, MKKS, MKLN1, MKNK1, MLC1, MLLT3, MMP16, MMP24, MMRN2, MOCS3, MON1A, MPDZ, MPHOSPH8, MROH7-TTC4, MRPL3, MRPS10,
MRPS18A, MSH2, MTA3, MTAP, MTCL1, MTMR10, MTOR, MYH10, MYO1D, MYO1F, MYO3A, MYO5B, MYO9B, MYRIP, NADK2, NADSYN1, NAPA, NAPB, NAPEPLD, NBAS, NBEA, NBN, NCAM1, NCAN, NCK1,
NCOA5, NDFIP2, NDUFA13, NDUFAF7, NDUFB4, NEB, NECAB1, NEDD4, NEDD9, NEFM, NEK6, NEMF, NETO1, NEURL1B, NEUROD6, NFASC, NFYB, NICN1, NID2, NIPAL2, NKAPD1, NLGN3, NLN, NMD3, NME2,
NME7, NMNAT2, NMNAT3, NMRK1, NOL4, NOP2, NOP56, NOTCH4, NOVA1, NR1D1, NR1H2, NR2F2, NRP1, NRP2, NRXN2, NT5C3A, NTN4, NUDT11, NUDT4B, NUP107, NUP160, NUP93, NWD2, NXPE3, NYAP2,
NYNRIN, OBSL1, OCRL, OGFOD1, ONECUT2, ORMDL1, OTOG, OTUD1, PACS2, PAIP2, PAK2, PANK1, PANK2, PAPOLG, PARD3, PARN, PARP8, PAWR, PC, PCBP3, PCDH19, PCDH7, PCDH9, PCF11, PCLO,
PCMT1, PCSK2, PDE2A, PDE3B, PDE8B, PDGFB, PDGFRA, PDIK1L, PDSS1, PDXP, PDZD4, PEX12, PEX5L, PFKFB4, PGAP1, PGAP4, PGRMC1, PHAF1, PHETA1, PHF6, PHKB, PHTF1, PI15, PIK3C2B, PIK3CA,
PIK3CB, PIK3R4, PKIA, PKP3, PLAGL2, PLCL1, PLEK2, PLEKHA6, PLEKHA7, PLEKHG2, PLIN5, PLPPR4, PLS3, PLSCR1, PLSCR4, PNLIPRP1, PNMA1, PNPO, PNRC1, POC1B, POLA2, POLG, POLG2, POLL, POMT2,
PON1, POU3F3, PPA1, PPFIA2, PPM1E, PPP1R13B, PPP1R3C, PPP3CC, PPP6R1, PPP6R2, PPP6R3, PRADC1, PRDM10, PREX1, PRICKLE2, PRKAA2, PRKAR1B, PRKAR2B, PRKCB, PRKCI, PRKCSH, PRKD3, PRKRA, PRLR, PRMT3,
PROSER3, PROX1, PRPF38A, PRPSAP2, PRRC2B, PRRG1, PRUNE2, PSD, PSD3, PSMA5, PSMC5, PSMD3, PTCHD4, PTER, PTGR3, PTH1R, PTK2B, PTP4A1, PTPDC1, PTPN13, PTPRA, PTPRM, PTPRO, PTPRR, PTPRT,
PTPRZ1, PTX3, PYGL, R3HDM1, RAB33B, RAB34, RAB3C, RAB3GAP2, RAB4B-EGLN2, RAB6B, RAD54B, RALA, RALGPS2, RANBP3, RAP2C, RAPGEF4, RASAL2, RASSF10, RBBP6, RBCK1, RBFOX1, RBM27, RBM4B, RCN1, RELN,
REPS1, REV1, RGMB, RGS17, RGS20, RGS6, RHNO1, RHOBTB1, RHOV, RIMS2, RING1, RIOK3, RIPK2, RNF103-CHMP3, RNF130, RNF150, RNF19B, RNF2, ROCK1, RORB, RPAP2, RPE, RPL36A, RPS10, RPS10-NUDT3,
RPS6KB1, RRBP1, RTL6, RTN2, RUFY2, RUFY3, RYR2, SAC3D1, SALL1, SCHIP1, SCMH1, SCN1A, SCN1B, SCN2A, SCN2B, SCN3A, SCN3B, SCN8A, SCO1, SCYL2, SEC22C, SEC63, SELENOT, SEMA3E, SENP3-EIF4A1,
SEPTIN3, SEPTIN7, SERTAD3, SESN1, SEZ6L, SGIP1, SGMS2, SGPP2, SGSM2, SH3BP5L, SHC4, SHH, SHISA7, SHPK, SIKE1, SKI, SKIC8, SLAIN1, SLC13A3, SLC17A6, SLC1A3, SLC24A2, SLC25A1, SLC25A10, SLC25A13,
SLC25A14, SLC25A46, SLC2A3, SLC30A6, SLC30A8, SLC31A1, SLC35B4, SLC35F1, SLC38A11, SLC38A6, SLC4A10, SLC4A4, SLC6A17, SLC7A14, SLC7A2, SLC9A6, SLC9A7, SLCO1A2, SLCO2A1, SLF1, SMAP1, SMARCA1, SMARCB1, SMC3, SMIM10L3,
SMPD3, SMPDL3B, SNAP91, SNAPC1, SNX15, SNX4, SNX7, SOCS2, SORBS2, SORCS3, SORL1, SOS2, SPAG1, SPATS2, SPCS2, SPIRE1, SPOCK1, SPTBN2, SREK1, SRP54, SRSF12, SRSF8, SSBP2, ST18, ST6GALNAC3,
ST6GALNAC6-1, ST8SIA3, STAMBPL1, STARD8, STAT1, STAT4, STEAP1, STK39, STK4, STMN2, STOML1, STRA6, STRBP, STX1B, STX7, STXBP4, STXBP5, STXBP6, STYX, SUCLG2, SUGP2, SUSD4, SV2B, SVIL, SYN1,
SYN2, SYN3, SYNGR1, SYT13, SYT16, TAFA1, TAFA2, TARDBP, TARS1, TBC1D25, TBC1D2B, TCEA3, TCFL5, TCN2, TECPR2, TENM2, TENM3, TF, TGDS, THADA, THEMIS, THNSL1, THOC2, THRB, THSD7A,
THSD7B, THY1, THYN1, TIA1, TIAM1, TICAM2, TIE1, TIGD1, TIMMDC1, TIMP3, TJP1, TLCD4, TLE4, TLK1, TLN2, TLNRD1, TLR10, TM9SF2, TMED1, TMEM131L, TMEM132B, TMEM144, TMEM170A, TMEM178A, TMEM181,
TMEM250, TMEM255A, TMEM41B, TMEM51, TMEM65, TMEM87B, TMEM98, TMPRSS5, TMUB1, TMX2-CTNND1, TNR, TNXB, TOP3B, TOX, TOX4, TP53BP1, TPRG1L, TPTEP2-CSNK1E, TRAF3IP2, TRAF6, TRAPPC11, TRAPPC3, TRHDE, TRIM23, TRIM32,
TRIM59-IFT80, TRIP12, TRMT10C, TRMT61B, TRNAU1AP, TSC22D2, TSGA10, TSPAN15, TSPAN19, TSPAN2, TSPAN4, TSPAN5, TSPAN7, TTBK1, TTC32, TTC39B, TTC39C, TTC4, TTLL4, TUBA8, TUFT1, TUG1, TUT1, TXNRD3, TYRO3,
UBA3, UBE2B, UBE2QL1, UBE3B, UBFD1, UBL3, UBQLN2, UBR2, UBR7, UCK1, UFM1, UNC13B, UNC5C, UNC5D, UNK, USP2, USP32, USP33, USP42, UTP18, UTRN, VAMP7, VAT1L, VDAC1, VLDLR,
VPS13D, VPS4B, VSIR, VSTM2L, VWA8, VWF, WDHD1, WDR19, WDR3, WDR36, WDR44, WDR47, WDR7, WFDC2, WLS, WNK3, WWP1, XK, XPA, XRN2, YAF2, YPEL5, YTHDC2, ZBTB1, ZBTB14,
ZC2HC1A, ZC3H6, ZC3HC1, ZEB2, ZFAND3, ZFC3H1, ZFP3, ZFYVE1, ZFYVE16, ZKSCAN8, ZMAT1, ZMPSTE24, ZMYM1, ZMYND19, ZNF14, ZNF154, ZNF268, ZNF32, ZNF34, ZNF365, ZNF41, ZNF429, ZNF449, ZNF468, ZNF483,
ZNF512, ZNF608, ZNF675, ZNF681, ZNF747, ZNF766, ZNRD2, ZRANB3, ZSWIM3

Targets supported by HITS-CLIP, Luciferase Reporter Assay, PAR-CLIP (2):
- KIF2A (kinesin family member 2A)
- SNAI2 (snail family transcriptional repressor 2)

Targets supported by HITS-CLIP, PAR-CLIP (1821):
CTNNB1, CDK5R1, RALBP1, HTT, CAP1, APAF1, GART, ABCB9, CDC42SE1, SRSF2, HSD17B12, CD47, KIF1B, SFMBT1, TRAP1, GLG1, ZBTB39, TBC1D9, POGK, ZNF445, SEMA6A, SCAMP1, GNA13, ADGRL1, BTG1,
MAN2A2, PDE3A, INPP4A, KBTBD8, FDFT1, POMK, PTPN11, RCHY1, TBC1D13, SS18L1, CUL1, ZNF416, LRRC40, TMEM164, JPT2, PLP2, SENP1, MAP1B, PPP1R9B, ATF2, CRKL, RANGAP1, KANSL1, CHST3, ARL6IP5,
UBR4, TCF7L2, PSMA1, HELLS, PRNP, STC1, ERG28, ITPR3, LMO4, DHX33, BRD4, ATP5F1B, DIP2B, PTPRC, ARID1A, IFRD2, PLEKHA2, NQO2, KMT2D, RCOR3, CSAD, USP1, PHF12, NPAT, SLC38A2,
SLC38A5, TES, CSNK2A3, CASZ1, BIRC6, NUFIP2, GTF3A, PPP2CA, ZCCHC3, COBLL1, PTCH1, NECTIN2, PLXNB2, UBE2H, B4GALT3, KPNA4, DORIP1, H4C2, GOLGA7, PRPF19, PCM1, SZT2, SOCS3, ARHGEF17, WIPF2,
PIP4K2A, PEA15, RC3H1, PTTG1IP, TXNDC5, KLHL24, BCL7A, LRWD1, UBN2, APOOL, GORAB, CEBPZ, FKBP5, AKAP8, BZW1, TRAM1, EID1, TRIM44, TXN, ADAM10, UBE3C, HIF1AN, MTNAP1, NOP10, ITGB8,
COA7, SS18, PMPCB, MAPT, ARPC5, KLHDC10, SLC25A37, CCNE2, IGSF8, FEN1, LAMA3, ZDHHC3, TMCC1, GTF3C1, SLC18B1, MXI1, TMX3, ARHGEF10L, ATP9A, IGF2BP3, MCM5, NSMAF, CTDSPL, EEF1AKMT4, CCDC93,
XPO6, RREB1, ANKFY1, NCOA3, CDCA7L, ADAM9, RALY, PEF1, AMD1, ARF6, ARIH2, RNF19A, GNB2, ADAR, CREBRF, NELFE, FSTL1, PGRMC2, YBX3, SUCO, DR1, PPP1CB, ZBTB43, TBC1D16, PDCD4,
PITHD1, CLASP1, ZNF521, PSMB1, YWHAH, NLGN1, OBI1, VDAC3, BICD2, FAM117B, TGM2, MTF1, GOLGB1, MROH1, CHEK1, EDEM1, RNF31, PDCD10, FASTKD5, ABCA2, SNAP47, PTBP1, PKD2, UGP2, TRIM56,
UHMK1, ECPAS, CCNI, EIF3B, MEX3C, GATAD2B, INO80D, MYG1, EIF4EBP2, TMED10, CNOT9, P4HA1, ODF2, PHC3, CSNK1G3, TERF1, CDC42BPA, CYRIB, PTCD3, URGCP-MRPS24, SEC23IP, CHIC2, ITPRID2, ZNF644, ROBO1,
ARFGEF3, PIK3R1, NXF1, ALG8, TAOK3, PPP2CB, PREB, SCD, LTN1, PPIG, NME1-NME2, BCL9L, PPP1R12A, PPME1, BCAR3, FOXN2, SLC35B1, ZFAND5, GABPB1, GLS, MORF4L2, IDE, RC3H2, CIAO1, SLAIN2,
LNPEP, LUM, TANC1, STK24, PAG1, PARP2, BRWD1, NMT2, CCDC85C, RHPN2, BRPF3, TAOK1, EIF2S1, CRAMP1, ALKBH5, ALAD, BCL2L1, NETO2, ZNF484, SRFBP1, ETS1, YTHDF3, AP5B1, ZMYND8, UMPS,
ASH1L, CAND1, PXN, GAS1, HIVEP3, SOCS6, PSMD4, WIZ, ACO2, SRRT, CEP250, SUPT6H, PRKCE, SLC25A39, F2RL1, CLIC4, SEZ6L2, DPP9, NDRG3, PAK1, VAPB, LARP1, LETM1, ZNF592, MED13L,
BLOC1S2, GRK2, IQGAP1, ANKRD12, CIT, SOBP, FYRD1, WFS1, NEK7, ABL2, LAMB2, PIP4K2B, DIS3, RAB10, SH3KBP1, UBLCP1, GPRIN3, PLEKHA3, HSPA8, MAP3K13, LAMB1, ACLY, CHTOP, GNAS, HCLS1,
UCHL5, FRMD6, DBF4B, ATN1, CELF1, EDF1, RDH11, PAX9, PDE12, BCAP31, KIFBP, YWHAZ, IARS1, ZNF12, DHX38, MAST4, DNAAF5, MIER3, RBM18, AGPAT5, GOSR1, CKAP5, DSP, SUSD6, NLGN2,
UIMC1, MAPK7, C5orf24, OPA1, RDH10, FOXA1, AMBRA1, ZNF24, EFR3B, TMED7-TICAM2, TRIO, SP3, MRGBP, AKAP12, RALGAPB, SLC25A36, CSTF2T, NDRG4, MDM4, RNMT, SHMT2, CTNS, PKNOX1, AP1G1, PHLPP2,
MMS19, CAMSAP1, USP38, XXYLT1, TBL1XR1, CCT7, PITPNA, EPPK1, ZNF451, GCN1, HLTF, TMPO, PHF20, P3H4, ATP13A1, MYCBP2, GTF2A1, YRDC, IREB2, AXIN1, TMED2, SLC25A40, DNM2, BAHD1, FBXO31,
ATP5MC3, SEMA6D, CLOCK, ANTXR2, GARS1, MPRIP, ATP5F1A, FAM135A, REEP5, FOXJ3, SYNRG, CPD, KDM3B, RPL37, EIF4ENIF1, SMURF1, PPM1K, UBQLN1, BTRC, MRC2, COTL1, DPYSL2, ZNF512B, USP54, SEC61G,
PDRG1, RAB21, PPP4R3A, SIN3A, LEO1, MAP2K2, KLC4, SYBU, MAP3K3, GABARAP, TSPAN6, TNIK, PRDM16, ARID2, YLPM1, LRP1, POP1, ARFGAP2, USP11, FAM222B, ZHX3, CDC42EP4, CHD4, EVI5, ING1,
OTUD5, RNF145, SACS, PSMD1, MYC, TRPS1, PTGS2, ATAD2, DCUN1D3, KIF21A, FEM1C, SMAD4, CENPL, MSN, SENP3, DHX8, EFCAB14, FUBP1, THAP12, LANCL1, MTDH, DICER1, SOCS4, TAOK2, B4GALT2,
PTPN1, SF3B1, CCDC50, USP3, EPDR1, LIPH, HSDL1, PSME4, AGO3, ZNF292, PTEN, MET, MICAL2, HK1, SEPTIN2, EFHD2, CANX, ATP6V1F, TM4SF1, FUNDC2, PITPNM3, POP7, PYGB, ABHD14A-ACY1, PTPN23,
ADAM23, PTP4A2, COLEC12, SCNM1, LAMB3, SERBP1, EIF4A1, CLK1, EIF2S3, ANKRD52, CALU, POGZ, IP6K2, CAPN2, BCL2L11, DEK, XPOT, MED1, YKT6, EMSY, IRF2BPL, ZNF410, DENND4B, SAMD8, LRRC58,
PSMA2, FLNA, DAG1, PPM1D, SKP2, CREB3, NSD2, MED15, FAM193B, PRCP, ASPM, DTX4, SF3B2, ANKH, RBFOX2, CELSR3, CDKL5, FUT8, URB1, MAZ, FKBP4, GALNT10, PDLIM5, ATP11A, NCOR1,
CCNDBP1, MORC3, RABGAP1, FRMD5, SMC1A, DYNC1H1, HIF1A, ATAD2B, PCDH18, PTPRD, ABCF2, GALNT5, PDZD8, DDX17, USP18, MAP4K5, DCAF12, EHF, ADGRL2, WNK1, MITF, ETV5, OSBPL8, RPTOR, TDRD7,
IPO9, LRP10, RIF1, SFXN1, TBL1X, TPRA1, SNX18, EXOC8, NSD3, APH1A, CPNE1, RAN, RTN3, SSH2, DDX20, ESYT2, PIP5K1A, ADGRG6, NGLY1, TDP1, ARHGAP23, SREK1IP1, ZNF195, GTF2H1, SART3,
WARS1, REPIN1, FAM220A, HAUS2, RNF34, ATRN, SPRY2, EDN1, NQO1, TCF12, RIC8A, RNF13, ARHGEF12, GIGYF1, PRDX6, DARS1, RPS6KC1, ARK2N, ANKRD27, TGOLN2, ENSG00000241489, PA2G4, RAB1B, GNPTAB, MSI2,
SCRN1, KIF5C, POMGNT1, PRP4K, MAML1, CPSF7, USP34, GAN, EIF3C, BAG4, LDLR, RAB8B, PSMA3, COPA, NUP98, GRK6, RFX7, DSG2, CHD8, MTMR3, ARIH1, MED13, TGFBR2, KPNA3, HSPD1,
VPS72, CCN2, FHIP2A, OXR1, PHF1, CBFA2T2, RNF138, TUBB, LMTK2, MSH6, SPRYD4, TTN, SEC31A, CYP51A1, SF1, NIN, EIF1, BSDC1, GARRE1, AKAP9, SRCAP, TMEM131, SYT1, ATP2B4, DCAF16,
SLC39A10, LCOR, VANGL1, DMXL1, NR3C2, EPB41L1, HUWE1, SDE2, TNRC6B, TAB3, ACIN1, B3GNT2, RAB11FIP1, THBS1, NPEPPS, NF1, PRKCA, SPOPL, PPP2R5C, GRAMD2B, TAF10, LRRC8A, BTBD7, BLTP3A, MAPK1IP1L,
RRM1, TM2D2, CCNT2, INHBB, ERCC3, ABCA1, CHP1, CEP350, TLN1, TFAP2A, PPP1R8, CTDSP1, SLC35B2, KDM4C, BRF2, LAMTOR3, ERP44, RTF1, GUF1, WDFY3, DNAJA1, CHMP1B, FKBP1C, IPPK, DIP2C,
INTS9, UQCRB, STT3A, XRCC5, SEC61A1, AKAP13, RHOBTB3, ATP5F1D, PPM1A, SENP7, STON2, SLC16A1, ERAL1, LAPTM4A, ING3, ATF7IP, DYRK1A, CYYR1, PDE7A, LATS2, KMT2C, PNP, HNRNPA1, LMAN1, KLF2,
SLC35A5, MAP3K2, ZNF207, CREB1, IPO5, PANK3, MCM3AP, UBA1, ASXL1, SMPD1, NMT1, FBH1, ANGEL2, RFX1, SETD2, CYFIP1, AKT1S1, ELMO1, SAR1A, CPNE3, ZDBF2, RAB8A, TMTC3, SARS1, FAF2,
NSFL1C, PCMTD1, SUGT1, VHL, DDX56, CFL2, SRC, PIGS, RNF11, GNAQ, PRRC2A, NFIA, TP53INP1, GGNBP2, MAP3K11, TNKS, NFAT5, ANKRD50, ARID5B, TNFAIP3, AGO1, MGAT4A, TNPO2, SRRM1, MAPK14,
PPFIA1, MYH9, WDR59, TMEM43, ZNF148, RAB30, BFAR, ABCC1, ZFHX3, PSMD2, USP47, USP10, STAG1, LGMN, UNC13A, PDHB, SKIL, SREBF2, RBMS1, ARPP19, METAP2, MRPL10, HIP1, NTHL1, NCAPD3,
NUDT21, AMFR, NAA15, GDI1, PCDH1, MEGF10, KIAA0040, RICTOR, NDUFS5, SMCO4, LRRC1, ULK1, CCDC47, RANBP9, AP2M1, TARBP2, ZNF106, GRIN1, HNRNPD, PPP4R1, PDK3, PLEKHA5, BEX4, TEP1, UBN1,
MFHAS1, GTF2A2, CSMD2, ZNF281, RPL27, GGA2, UCK2, DCUN1D4, TMEM214, TIPARP, TBPL1, EFR3A, HARS2, CRIM1, NECAP2, RAPGEF5, BMPR2, AKAP11, TYMS, SF3B3, MBOAT2, GLO1, PAICS, AGAP3, FNBP1L,
ELOC, NCOA7, EPAS1, ALDH9A1, CDK12, TMEM248, NYAP1, IPO7, LDB1, VMP1, GEMIN4, HELZ, XBP1, SCAMP3, MKNK2, ARHGAP28, CAPN1, SPDL1, RBM12B, SEC16A, NEXMIF, NBL1, STRN, AAK1, SMURF2,
SETX, EIF4G2, MTMR4, NECAP1, ARID4B, UBE2V2, CELSR1, DOCK8, KLHL15, SORD, YES1, DNA2, PDCD6, MEF2D, ARAP1, STX10, ANXA6, PURA, TBCD, BSG, KLHL11, MTUS1, ODC1, NAA50, SMG1,
MAPK1, CENPF, FAM219A, LSR, UBE2G1, AMER1, REV3L, JUP, RPL17-C18orf32, FEM1B, XPO5, H3C8, SLF2, CNNM3, PTPN12, NXPH4, SLC38A1, ZNF367, ZZEF1, POLH, GLUL, AK1, CALM1, EIF3L, ZIC5,
C18orf32, DCTN1, ADCY3, RBX1, DDIT3, RNF10, AFG3L2, DKK3, CAD, CHERP, SLC6A6, LRBA, CAMTA1, NARS2, ADCY6, SPRING1, PSKH1, ASF1B, ELP3, AKIRIN1, MYO18A, WDR48, BAZ2A, VKORC1L1, SLC30A1,
MGA, PRR14L, EIF4A3, KIF5B, KDSR, RALGPS1, ZNF652, STK38, RNF139, EXTL3, FEM1A, PTPRB, DGCR2, ATXN1L, PRKCZ, PKP4, PGM3, EP400, NCK2, PDXDC1, LUC7L3, ATF4, CTNND1, YWHAE, PPP1CC,
GRN, MAN2A1, NUP153, MAGI2, CCDC6, GTF3C6, PABPC4, SNRNP200, TEAD1, PTOV1, ABCC5, ERBB2, SDF4, ACTN1, PHF3, EGLN1, PDS5B, MLLT6, CHMP3, PKM, NAA60, CDK16, HERC2, MRPS35, MORC2
